# Deep longitudinal plantar crease

Organism: Homo sapiens
Source: Human Phenotype Ontology gene annotations

Narrow, paramedian longitudinal depressions in the plantar skin of the forefoot.

Genes with this phenotype in their diseases (3):
- BORCS8 (BLOC-1 related complex subunit 8): neurodegeneration, infantile-onset, with optic atrophy and brain abnormalities (OMIM:620987, 1/4)
- ERCC6 (ERCC excision repair 6, chromatin remodeling factor): cerebrooculofacioskeletal syndrome 1 (OMIM:214150)
- PIGN (phosphatidylinositol glycan anchor biosynthesis class N): Multiple congenital anomalies-hypotonia-seizures syndrome (ORPHA:280633, occasional)

Identifier: HP:0004681
Synonyms: Longitudinal groove on soles
Parent terms: is a Deep plantar creases
